GO term: bile acid binding
Species: Sus scrofa
Database: Gene Ontology annotations
Description: Binding to a bile acid, a steroid carboxylic acids occurring in bile.
Identifier: GO:0032052
Parent terms: is a monocarboxylic acid binding
Child terms with annotated genes: lithocholic acid binding (2); chenodeoxycholic acid binding (1)
Aspect: molecular function
Evidence codes: IBA biological aspect of ancestor; IDA direct assay; IEA electronic annotation

Genes annotated directly (6):
- AKR1C1 (aldo-keto reductase family 1, member C1): enables, IBA
- AKR1C2 (putative aldo-keto reductase family 1 member C2): enables, IBA
- AKR1C3 (aldo-keto reductase family 1 member C3): enables, IBA
- NR1H4 (nuclear receptor subfamily 1 group H member 4): enables, IEA; IBA
- PLA2G1B (phospholipase A2 group IB): enables, IDA PMID:17434532; IDA PMID:17603006
- PYGL (glycogen phosphorylase L): enables, IEA

Further genes annotated to more specific terms (2):
- TULP3 (TUB like protein 3)
- VDR (vitamin D receptor)
